Organism: Drosophila melanogaster
Source: Alliance of Genome Resources curated wild-type expression

Genes expressed here (1):
- drd (drop dead): (pharate adult stage, immunohistochemistry) PMID:22010830

Structure: embryonic/larval proventriculus intermediate layer
Intermediate layer of the proventriculus (cardia) of the embryo or larva.
Identifier: FBbt:00001873
Synonyms: embryonic/larval proventriculus recurrent layer; larval proventriculus intermediate layer; larval proventriculus recurrent layer; recurrent wall of the embryonic/larval cardia
Parent terms: is a proventriculus intermediate layer; part of embryonic/larval proventriculus
